DVB
Caenorhabditis elegans, WormBase anatomy annotations

Neuron class of one ring interneuron, cell body in dorsorectal ganglion, inervates rectal muscles.

Identifier: WBbt:0004822
Parent terms: is a interneuron; is a GABAergic neuron; is a motor neuron; is a dorsal-rectal ganglion neuron

Genes expressed here (37):
- acr-2 (Acetylcholine receptor subunit beta-type acr-2): WBPaper00060815
- acr-5 (Acetylcholine receptor subunit alpha-type acr-5): WBPaper00060815
- alr-1 (Homeobox ARX homolog alr-1): WBPaper00025052 | enriched, WBPaper00061651; WBPaper00065841
- ari-1.1 (E3 ubiquitin-protein ligase ari-1.1): WBPaper00027075
- dkf-1 (Serine/threonine-protein kinase dkf-1): WBPaper00027322
- egl-36 (Potassium voltage-gated channel protein egl-36): WBPaper00002851 | enriched, WBPaper00065841
- egl-4 (cGMP-dependent protein kinase;cGMP-dependent protein kinase egl-4): WBPaper00005774
- egl-5 (Homeobox protein egl-5): WBPaper00003426; WBPaper00060123; WBPaper00062521
- flp-10 (FMRF-Like Peptide): WBPaper00024197 | enriched, WBPaper00061651
- flp-11 (SPLDEEDFAPESPLQ-amide): WBPaper00024197 | enriched, WBPaper00065841
- flp-6 (QQDSEVEREMM): WBPaper00060815
- gpla-1 (Bursicon): WBPaper00062670; WBPaper00065640 | enriched, WBPaper00061651; WBPaper00065841
- gplb-1 (Glycoprotein hormone subunit beta domain-containing protein): WBPaper00065640 | enriched, WBPaper00061651
- kal-1 (WAP-type 'four-disulfide core): WBPaper00004727; WBPaper00005236 | enriched, WBPaper00065841
- lim-6 (LIM/homeobox protein lim-6): WBPaper00003509; WBPaper00060123; WBPaper00060815 | enriched, WBPaper00061651; WBPaper00065841
- lin-41 (Protein lin-41): WBPaper00061922
- nmgp-1 (Neuronal Membrane GlycoProtein): WBPaper00062210
- npr-10 (G-protein coupled receptors family 1 profile domain-containing protein): WBPaper00061871
- phaf-1 (PHAF1 protein T01G9.2): WBPaper00066888
- rskd-1 (PX domain-containing protein): WBPaper00005281
- seb-3 (G_PROTEIN_RECEP_F2_4 domain-containing protein): WBPaper00049735
- sel-2 (Putative neurobeachin homolog): uncertain, WBPaper00005281
- snf-11 (Transporter): WBPaper00024600; WBPaper00027352 | enriched, WBPaper00065841
- snf-5 (Sodium-dependent transporter snf-5): uncertain, WBPaper00042235
- sng-1 (Synaptogyrin homolog 1): WBPaper00039786
- snt-1 (C2 domain-containing protein;Synaptotagmin-1): WBPaper00001750; WBPaper00029143 | enriched, WBPaper00061651
- sqr-1 (G-protein coupled receptors family 1 profile domain-containing protein;Putative G-protein coupled receptor F59B2.13): WBPaper00002319; WBPaper00002318
- str-102 (Serpentine receptor class r-10): uncertain, WBPaper00053510
- tba-9 (Tubulin alpha chain): uncertain, WBPaper00036195
- ten-1 (EGF-like domain-containing protein;Teneurin-1;Tox-GHH domain-containing protein): WBPaper00025239; WBPaper00036313
- twk-40 (Potassium channel domain-containing protein): WBPaper00064001; WBPaper00066958
- unc-2 (Voltage-dependent calcium channel type A subunit alpha-1): WBPaper00006005
- unc-25 (Glutamate decarboxylase;Glutamate decarboxylase 1): WBPaper00001759; WBPaper00003350; WBPaper00003619; 1 more | enriched, WBPaper00061651; WBPaper00065841
- unc-46 (Lysosome-associated membrane glycoprotein 5): WBPaper00050266; WBPaper00060815 | enriched, WBPaper00061651; WBPaper00065841
- unc-47 (Vesicular GABA transporter): WBPaper00002911; WBPaper00003619; WBPaper00050266 | enriched, WBPaper00061651; WBPaper00065841
- unc-9 (Innexin;Innexin unc-9): WBPaper00034741 | enriched, WBPaper00065841
- zag-1 (Zinc finger E-box-binding homeobox protein zag-1): WBPaper00055360; WBPaper00060123

Genes expressed here: WBPaper00034741 (5):
- inx-10 (Innexin;Innexin-10)
- inx-13 (Innexin)
- inx-7 (Innexin;Innexin-7)
- inx-3 (Innexin-3)
- unc-7 (Innexin;Innexin unc-7)

Genes expressed here: WBPaper00060123 (15):
- ceh-41 (Homeobox domain-containing protein)
- ceh-30 (Homeobox protein ceh-30)
- ceh-39 (Homeobox protein ceh-39)
- ceh-18 (Homeobox protein ceh-18;POU domain protein)
- ceh-44 (Homeobox protein cut-like ceh-44)
- ceh-38 (Homeobox protein ceh-38;One cut domain family member)
- ceh-88 (Homeobox domain-containing protein)
- ceh-82 (Homeobox domain-containing protein)
- ceh-74 (Homeobox domain-containing protein)
- cog-1 (Homeobox domain-containing protein)
- ceh-100 (Homeobox domain-containing protein)
- ceh-21 (Homeobox protein ceh-21)
- ceh-48 (One cut domain family member)
- ceh-89 (Homeodomain-only protein)
- ceh-58 (Homeobox domain-containing protein)

Genes expressed here: enriched, WBPaper00061651 (96):
unc-69, C17H11.1, his-41, tni-1, CD4.1, Y53F4B.45, klp-4, myrf-2, F10E7.9, Y53F4B.14, T13H5.1, pde-12, ida-1, snb-1, Y57G11C.22, T06F4.1, ric-19, R11G10.3, kqt-1, T23B5.3, F17C11.11, pab-2, flp-28, C32E8.9, tif-1A,
pqn-26, apm-3, ckk-1, nlp-99, snt-3, tax-6, cpi-2, srd-32, anc-1, endu-1, rpl-27, C47E12.2, sbt-1, rop-1, skr-3, tbb-1, nssp-53, nssp-30, snt-4, svop-1, nssp-5, C49G7.12, C50B8.4, pghm-1, C01C4.3,
rps-27, C49G7.10, fbxa-3, slc-17.1, nlp-6, egl-3, gly-12, mtpn-1, eri-12, rplp-1, frm-10, rgs-2, nrsn-1, K02F2.5, Y75B12B.3, F56F10.2, F37C4.5, F43C1.7, cca-1, acr-12, ubh-1, dars-1, unc-41, chdp-1, pgal-1,
oaz-1, syd-9, C30E1.9, cab-1, hsp-16.41, mdt-26, ptrn-1, K09D9.1, xbp-1, W05H12.1, unc-13, C09G1.4, sars-1, vab-23, pab-1, pkc-2, ZK54.3, rpl-38, C50C3.5, flp-22, zip-2

Genes expressed here: enriched, WBPaper00061651; WBPaper00065841 (8):
egl-21, W05G11.8, cah-3, shw-1, nlp-40, fmi-1, C17F4.8, C54G4.5

Genes expressed here: enriched, WBPaper00065841 (181):
srx-17 sox-2 R10H10.4 mtcl-1 daf-37 Y10G11A.1 dyc-1 C50D2.6 gbb-2 F31D5.6 eva-1 C40H1.8 fmil-1 vab-1 mod-1 frpr-15 ser-2 ric-7 die-1 B0034.5 droe-4 hot-8 lip-1 lgc-54 F59G1.4
pes-4 F46F3.3 nuc-1 VB0395L.1 sup-12 srx-41 vps-54 gpa-4 F36G3.3 smvt-1 nmy-3 C17E4.10 M142.5 K06A4.2 T05H4.3 acr-23 F49E10.4 acr-9 K11E4.6 T02E9.5 mct-6 ahr-1 T20B3.14 kle-2 Y116A8C.44
nlp-71 ptr-5 F26A1.3 nhr-67 snf-1 H09F14.1 twk-11 cyp-33C2 Y119D3B.10 F40A3.6 T14G8.4 dbd-14 C05D10.4 gmeb-2 dct-19 B0198.2 vap-1 hic-1 T12A7.2 T07A9.12 ceh-27 odr-2 appg-1 C06E7.2 igcm-2
F18E9.1 B0563.1 ilys-4 hot-7 Y6B3B.7 Y37E11AL.1 madd-4 Y44A6D.6 EGAP1.1 T05H10.1 gar-3 F14F9.8 mgl-1 avr-15 C09E7.10 C16B8.2 M70.3 gpa-2 srh-46 sol-2 D1022.9 K07C11.8 drn-1 ttc-39B Y13C8A.4
srw-94 F13H10.1 nssp-50 nlp-78 frm-3 ctdh-1 ser-6 iglr-3 flp-7 rig-4 F52H2.3 F38G1.3 cah-2 T19D7.5 F02A9.1 C07C7.1 gar-1 unc-32 hot-1 T01B10.5 col-99 flp-21 nep-21 nlp-81 ace-3
frpr-5 osta-2 srlf-5 F57B1.5 Y37E11AL.15 nssp-19 fkh-10 ZK742.6 H01G02.3 C17F4.11 glr-5 gopc-1 dmsr-3 F36H9.7 ceh-32 Y37F4.7 magu-2 Y57G11C.46 kcnl-4 agr-1 Y47A7.2 sre-6 ckr-2 D1005.6 nlp-52
sul-1 F13E9.11 C17H12.3 irk-2 F31A3.5 myo-6 gpa-14 nssp-11 F14F9.5 DH11.5 col-186 C53C11.5 cfz-2 F38B6.6 C17H12.12 lev-1 F54E4.4 K01F9.2 C45G9.8 Y11D7A.1 F16C3.1 nmr-1 ensh-1 ZC15.10 lgc-55
frpr-3 nssp-64 dhc-3 F02A9.7 cpx-1 Y116A8C.465
